Organism: Homo sapiens
Source: Gene Ontology annotations
Aspect: biological process
Evidence codes: IBA biological aspect of ancestor; IDA direct assay; IEA electronic annotation; IGI genetic interaction; IMP mutant phenotype; ISS sequence or structural similarity; NAS non-traceable author statement; TAS traceable author statement

Genes annotated directly (26):
- PIGF: involved in, IMP PMID:33386993; TAS PMID:8463218; IEA; ISS; 1 more
- PIGW: involved in, TAS; IEA; ISS; IBA
- PIGN: involved in, TAS; IEA; ISS; IBA
- PIGY: acts upstream of or within, IDA PMID:16162815 | involved in, IBA; IEA
- PGAP2 (post-GPI attachment to proteins 2): involved in, IDA PMID:23561846; IMP PMID:29374258; IBA
- PIGG: acts upstream of or within, IDA PMID:15632136 | involved in, TAS; IEA; IBA
- PIGO: involved in, IMP PMID:24049131; IMP PMID:24417746; IMP PMID:28337824; IEA; 2 more
- PIGC: involved in, IDA PMID:16162815; IMP PMID:27694521; TAS PMID:8806613; IEA; 1 more
- PGAP4 (post-GPI attachment to proteins GalNAc transferase 4): involved in, IMP PMID:29374258; IEA; IBA
- PIGH: involved in, IDA PMID:16162815; TAS PMID:8900170; IEA; IBA
- SLC30A5 (solute carrier family 30 member 5): acts upstream of positive effect, IMP PMID:35525268
- PIGB: involved in, IDA PMID:8861954; TAS; IBA; IEA
- PIGQ: involved in, IDA PMID:16162815; IEA; IBA
- CWH43 (cell wall biogenesis 43 C-terminal homolog): involved in, IBA
- DPM2 (dolichyl-phosphate mannosyltransferase subunit 2, regulatory): involved in, IDA PMID:16162815
- PIGL: involved in, IMP PMID:10085243; NAS PMID:10085243; TAS; IEA
- PGAP3 (post-GPI attachment to proteins phospholipase 3): involved in, IMP PMID:29374258; IEA
- PIGV: involved in, IGI with UniProtKB:P38211 PMID:15623507; IMP PMID:15623507; IGI with UniProtKB:P38211 PMID:15720390; TAS; 2 more
- PIGZ: involved in, IGI with UniProtKB:Q04174 PMID:15208306; IMP PMID:15208306; TAS; IBA; 1 more
- PIGA: involved in, TAS; IEA; IBA
- ARV1 (ARV1 fatty acid homeostasis modulator): involved in, IBA
- MPPE1 (metallophosphoesterase 1): involved in, IMP PMID:29374258; IEA
- PIGM: involved in, IDA PMID:11226175; IEA; IBA
- DPM1 (dolichyl-phosphate mannosyltransferase subunit 1, catalytic): acts upstream of or within, IDA PMID:9535917; IDA PMID:9724629 | involved in, IGI with UniProtKB:Q4LDX8 PMID:16280320; IDA PMID:9535917; IEA
- PIGU: involved in, IDA PMID:15034568; IEA
- PIGP: involved in, IDA PMID:16162815; IMP PMID:28334793; IEA; IBA

Genes annotated directly: involved in, IEA (5):
GPAA1 PIGK PIGS PIGT PIGX

GO term: GPI anchor biosynthetic process
The chemical reactions and pathways resulting in the formation of a glycosylphosphatidylinositol (GPI) anchor that attaches some membrane proteins to the lipid bilayer of the cell membrane. The phosphatidylinositol group is linked via the C-6 hydroxyl residue of inositol to a carbohydrate chain which is itself linked to the protein via an ethanolamine phosphate group, its amino group forming an amide linkage with the C-terminal carboxyl of the protein. Some GPI anchors have variants on this canonical linkage.
Identifier: GO:0006506
Synonyms: glycosylphosphatidylinositol biosynthesis; glycosylphosphatidylinositol biosynthetic process; GPI anchor anabolism; GPI anchor biosynthesis; GPI anchor formation; GPI anchor synthesis
Parent terms: is a GPI anchor metabolic process; is a glycolipid biosynthetic process; is a glycerophospholipid biosynthetic process; part of GPI anchored protein biosynthesis
